Isolated exencephaly
Homo sapiens, Orphanet rare diseases and associated genes

Identifier: ORPHA:563612
Parent terms: is a Isolated anencephaly/exencephaly

Associated genes (2):
- MTHFR (methylenetetrahydrofolate reductase): major susceptibility factor, PMID:31516628
- VANGL2 (VANGL planar cell polarity protein 2): major susceptibility factor, PMID:31516628
